Organism: Homo sapiens
Source: MSigDB 2026.2.Hs, GO biological process

Members (11):
- BMI1 (BMI1 proto-oncogene, polycomb ring finger)
- BMP4 (bone morphogenetic protein 4)
- CD209 (CD209 molecule)
- CDKN2A (cyclin dependent kinase inhibitor 2A)
- GNRH1 (gonadotropin releasing hormone 1)
- ICAM3 (intercellular adhesion molecule 3)
- IHH (Indian hedgehog signaling molecule)
- IL1A (interleukin 1 alpha)
- IL1B (interleukin 1 beta)
- SHH (sonic hedgehog signaling molecule)
- TMEM131L (transmembrane 131 like)

Gene set: GOBP_IMMATURE_T_CELL_PROLIFERATION
immature T cell proliferation
Exact source: GO:0033079
